Set: Tuberculous meningitis
Species: Homo sapiens
Database: Enrichr library Rare Diseases GeneRIF ARCHS4 Predictions
Set type: genes associated with a disease
Resource: https://www.ncbi.nlm.nih.gov/gene/about-generif

Genes (200):
ABCA7, ABTB1, AC018755.18, ADA2, ADAM8, ADCY7, ADGRE2, ADGRE5, AKNA, ALOX5, AOAH, AP5B1, APOBR, AQP9, ARAP1, ARHGAP27, ARHGAP30, ARHGAP4, ARHGAP45, ARHGAP9, ARHGEF1, ARRB2, ATG16L2, BCL3, C3AR1,
C5AR1, CCDC88B, CCR1, CD14, CD300LB, CD4, CD53, CD68, CDC42SE1, CEACAM3, CEBPB, CFP, CHST11, CHST15, CLEC4E, CLEC7A, CORO1A, CORO7, CSF2RB, CSK, CTSS, CTSZ, CYBA, CYBB, CYTH1,
CYTH4, DOCK2, DOK3, DPEP2, EFHD2, EHBP1L1, EHD1, ELF4, EMILIN2, EVI2B, FCER1G, FCGR3A, FCGRT, FERMT3, FGD3, FGR, FMNL1, FPR1, FPR2, GMIP, GNAI2, GPR84, GPSM3, GRK2, GRK6,
GRN, HCK, HCLS1, HK3, HLA-A, HLA-B, HLA-C, HLA-E, IFI30, IFNGR2, IL10RA, IL17RA, IL6R, ITGAM, ITGAX, LAPTM5, LCP1, LCP2, LGALS9, LILRA6, LILRB1, LILRB2, LILRB3, LILRB4, LITAF,
LRCH4, LRRC25, LSP1, LYN, MAN2B1, MGAT1, MOB3A, MPEG1, MYO1F, MYO1G, MYO9B, NADK, NBEAL2, NCF1, NCF1B, NCF1C, NCF2, NCF4, NCKAP1L, NFAM1, NFKB2, NINJ1, NLRC5, NOD2, NPL,
OGFR, OSCAR, PARP10, PARVG, PIK3AP1, PIK3CD, PIK3R5, PILRA, PLBD1, PLCB2, PLEKHO1, PLEKHO2, PPM1M, PPP1R18, PRKCD, PSTPIP1, PTAFR, PTPN6, RAPGEF1, RASGRP4, RASSF5, RELB, RELT, RHOG, RIN3,
RPS6KA1, SBNO2, SECTM1, SELPLG, SH3BP1, SHKBP1, SIGLEC5, SIGLEC9, SIPA1, SIRPA, SIRPB1, SIRPB2, SLC11A1, SLC12A9, SLC15A3, SLC43A2, SMAP2, SPI1, SQOR, STAT6, STK40, STX11, STXBP2, SUN2, TAP1,
TBXAS1, TCIRG1, TFEB, THEMIS2, TLR2, TLR8, TMEM127, TNFAIP2, TNFRSF14, TNFRSF1B, TNIP1, TOM1, TRAPPC14, TREM1, TYK2, TYMP, TYROBP, UNC13D, UNC93B1, VASP, VAV1, VSIR, WAS, WIPF1, ZDHHC18
